microRNA set: ACAD9
Species: Homo sapiens
Database: miEAA, NPInter mature

microRNAs (46):
hsa-miR-19b-1-5p, hsa-miR-1267, hsa-miR-4295, hsa-miR-4303, hsa-miR-425-3p, hsa-miR-324-3p, hsa-miR-588, hsa-miR-454-3p, hsa-miR-19a-3p, hsa-miR-133b, hsa-miR-1206, hsa-miR-339-5p, hsa-miR-338-3p, hsa-miR-362-3p, hsa-miR-3153, hsa-miR-503-5p, hsa-miR-431-5p, hsa-miR-130b-3p, hsa-miR-23c, hsa-miR-526b-3p, hsa-miR-1237-3p, hsa-miR-133a-3p, hsa-miR-302a-3p, hsa-miR-424-3p, hsa-miR-148a-3p,
hsa-miR-4279, hsa-miR-575, hsa-miR-1258, hsa-miR-512-3p, hsa-miR-370-3p, hsa-miR-615-3p, hsa-miR-152-3p, hsa-miR-301b-3p, hsa-miR-613, hsa-miR-4291, hsa-miR-130a-3p, hsa-miR-301a-3p, hsa-miR-98-5p, hsa-miR-1294, hsa-miR-216b-5p, hsa-miR-339-3p, hsa-miR-4274, hsa-miR-1265, hsa-miR-148b-3p, hsa-miR-513a-3p, hsa-miR-331-3p
